RNA nuclease activity
Gallus gallus, Gene Ontology annotations

Catalysis of the cleavage of phosphodiester bonds in chains of RNA.

Identifier: GO:0004540
Synonyms: ribonuclease activity
Parent terms: is a nuclease activity; is a catalytic activity, acting on RNA
Child terms with annotated genes: RNA endonuclease activity (136); RNA exonuclease activity (35); tRNA-specific ribonuclease activity (9); double-stranded RNA-specific ribonuclease activity (3)
Aspect: molecular function
Evidence codes: IBA biological aspect of ancestor; IEA electronic annotation; IMP mutant phenotype; ISS sequence or structural similarity

Genes annotated directly (6):
- RNASE6 (ribonuclease A family member k6): enables, IMP PMID:16803891; IBA
- RNASEL (ribonuclease L): enables, IEA; IBA
- N4BP1 (NEDD4 binding protein 1): enables, IBA; IEA; ISS
- RSFR (leukocyte ribonuclease A-2): enables, IMP PMID:16803891; IBA
- A0A8V0X6Y3: enables, IBA
- P81476: enables, IBA

Genes annotated directly: enables, IEA (10):
- ENDOU (endonuclease, poly(U) specific)
- DIS3L2 (DIS3 like 3'-5' exoribonuclease 2)
- ZC3H12A (zinc finger CCCH-type containing 12A)
- ERN2 (endoplasmic reticulum to nucleus signaling 2)
- MARF1 (meiosis regulator and mRNA stability factor 1)
- DIS3L (DIS3 like exosome 3'-5' exoribonuclease)
- HELZ2 (helicase with zinc finger 2)
- ERN1 (endoplasmic reticulum to nucleus signaling 1)
- ENDOUL (endonuclease, poly(U) specific)
- DIS3 (DIS3 homolog, exosome endoribonuclease and 3'-5' exoribonuclease)

Shown not to apply (1):
- SAMHD1 (SAM and HD domain containing deoxynucleoside triphosphate triphosphohydrolase 1): enables, ISS

Further genes annotated to more specific terms (161):
PLD4, A0A8V0YLW0, PRORP, EXD2, A0A8V0YHQ8, A0A8V0YER3, USB1, TSNAX, A0A8V0XW86, A0A8V0YBT5, RNASEH1, A0A8V1ABY7, A0A8V0XSC3, A0A8V0XUB8, LOC121109412, ELAC2, LOC107055329, ENDOV, ERI3, A0A8V0YN99, A0A8V0XVL7, A0A8V0XUQ8, LOC121108214, A0A8V0Y6P3, LOC770705,
SUPV3L1, A0A8V0YK31, A0A8V0YC97, NOCT, A0A3Q2U0F1, A0A8V0YIS7, MYG1, RNase_MRP, DROSHA, A0A8V0YJC3, A0A8V0Y9X3, DCP2, A0A8V0Y0T7, CNOT6, PDE12, SMG6, PLD6, A0A8V0YQW0, CNOT8, DBR1, EXOG, A0A8V0ZUX4, PAN2, POLRMT, A0A8V0YET1,
MRPL44, TOE1, ERI1, A0A8V0Y419, A0A8V0Y9Z3, LOC121107320, SWT1, XRN1, TSEN2, A0A8V0XDV3, NUDT12, A0A8V0YGL4, DICER1, PNLDC1, FASTKD5, AEN, A0A8V0X9I4, A0A3Q2UC66, AGO3, A0A8V0YDQ5, PIWIL1, ENDOG, A0A8V0YLS2, A0A8V0X8N3, A0A8V0YBF1,
LOC107052718, AGO2, A0A8V0YNX5, LAS1L, A0A8V0XZV9, A0A3Q2UPW6, A0A8V0XBZ3, A0A8V0YKF4, LOC124417894, POP1, EXOSC10, A0A8V0YEQ8, CNOT1, A0A8V0Y8C3, LOC112530482, A0A8V0YKI3, LACTB2, A0A8V0YLZ0, FEN1, A0A8V0XSX5, A0A8V0Z880, A0A8V0X4S9, ISG20L2, A0A3Q2UIC2, A0A8V0XJ57,
A0A8V0ZV91, A0A8V0YEU7, CNOT6L, A0A8V0Y990, A0A8V0XFW7, A0A8V0XT67, A0A8V0YLT9, CNOT7, ZC3H12B, A0A8V1AI46, A0A8V0YQY6, PARN, A0A8V0X712, A0A8V0YFA1, RNASET2, NOB1, ERI2, A0A8V0ZP17, A0A8V0YNI9, A0A8V0YK73, A0A8V0YHQ2, REXO2, XRN2, A0A8V0Y8W2, A0A8V0YAC2,
A0A8V0YL38, A0A8V0XJ92, PLD3, ZC3H12C, A0A8V0XNF0, POP4, A0A3Q3A7P9, A0A8V0YBU9, A0A8V0YIX1, A0A8V0YBX1, A0A8V0YG67, RNASEK, CPSF3, RNaseP_nuc, A0A8V0YEY6, AGO4, A0A8V0XIR6, A0A8V0YE32, RPP25, A0A8V0X0A7, A0A8V0Y5Q5, INTS11, A0A8V0YIQ4, PNPT1, A0A8V0XUS9,
A0A8V0YHB8, RPP38, LOC121110417, A0A8V0ZIJ1, A0A8V1AAV0, A0A8V0YA78, ANKZF1, A0A8V0X900, A0A8V1A2Z1, PAN3, ZC3H12D
